Disease: Loeys-Dietz syndrome 4
Species: Xenopus laevis
Database: Alliance of Genome Resources disease annotations
Description: A Loeys-Dietz syndrome that has material basis in heterozygous mutation in the TGFB2 gene on chromosome 1q41.
Identifier: DOID:0070233
Synonyms: Aneurysm, aortic and cerebral, with arterial tortuosity and skeletal manifestations; LDS4
Parent terms: is a Loeys-Dietz syndrome
Evidence codes: IEA electronic annotation

Associated genes (2):
- tgfb2.L (transforming growth factor beta 2 L homeolog): implicated via orthology, IEA based on TGFB2 (Hsa)
- tgfb2.S (transforming growth factor beta 2 S homeolog): implicated via orthology, IEA based on TGFB2 (Hsa)
